Gene set: GOBP_NEGATIVE_REGULATION_OF_FIBROBLAST_PROLIFERATION
Species: Mus musculus
Database: MSigDB 2026.2.Mm, GO biological process
Description: negative regulation of fibroblast proliferation
Exact source: GO:0048147

Members (38):
- Lta (lymphotoxin A)
- Pex2 (peroxisomal biogenesis factor 2)
- Mmp9 (matrix metallopeptidase 9)
- Pmaip1 (phorbol-12-myristate-13-acetate-induced protein 1)
- Myc (Myc proto-oncogene, bHLH transcription factor)
- Nlrc3 (NLR family, CARD domain containing 3)
- Nf1 (neurofibromin 1)
- Cd300a (CD300A molecule)
- Parp10 (poly (ADP-ribose) polymerase family, member 10)
- Nupr1 (nuclear protein transcription regulator 1)
- Trim32 (tripartite motif-containing 32)
- Fth1 (ferritin heavy polypeptide 1)
- Trp53inp1 (transformation related protein 53 inducible nuclear protein 1)
- Tsc2 (TSC complex subunit 2)
- Morc3 (microrchidia 3)
- Bax (BCL2-associated X protein)
- Sod2 (superoxide dismutase 2, mitochondrial)
- Socs1 (suppressor of cytokine signaling 1)
- Dab2ip (disabled 2 interacting protein)
- Sfrp1 (secreted frizzled-related protein 1)
- Med31 (mediator complex subunit 31)
- B4galt7 (beta-1,4-galactosyltransferase 7)
- Agtr2 (angiotensin II receptor, type 2)
- Fbxo4 (F-box protein 4)
- Dach1 (dachshund family transcription factor 1)
- Ski (ski proto-oncogene)
- Med25 (mediator complex subunit 25)
- Lzts2 (leucine zipper, putative tumor suppressor 2)
- Cdc73 (cell division cycle 73, Paf1/RNA polymerase II complex component)
- Gstp1 (glutathione S-transferase, pi 1)
- C1ql4 (complement component 1, q subcomponent-like 4)
- Ifi30 (interferon gamma inducible protein 30)
- Pawr (pro-apoptotic WT1 regulator)
- Emd (emerin)
- Ifng (interferon gamma)
- Pparg (peroxisome proliferator activated receptor gamma)
- Trp53 (transformation related protein 53)
- Kcnn4 (potassium intermediate/small conductance calcium-activated channel, subfamily N, member 4)
